# Increased Anti-Histone Antibody Level MP:0004796

Organism: Mus musculus
Source: Enrichr library MGI Mammalian Phenotype Level 4 2024
Set type: genes associated with a phenotype
Resource: http://www.informatics.jax.org/

Genes (10):
Cdkn1a, Ikzf3, C1qa, Dnase1, Dtx1, Bcl2l11, Ro60, Fas, Scarf1, Gadd45a
